Relations of Homo sapiens RBM6 in curated interaction databases, through Pathway Commons

RBM6 interacts with ACER3 (BioGRID) [PMID 33961781]; AKR7L (BioGRID) [PMID 33961781]; ALG13 (BioGRID) [PMID 29395067]; ALS2 (IntAct/BioGRID) [PMID 28514442]; ARHGAP22 (BioGRID) [PMID 32203420]; ASB12 (BioGRID) [PMID 24337577]; ASB18 (BioGRID) [PMID 24337577]; ATF1 (BioGRID) [PMID 35271311]; ATXN1 (HPRD) [PMID 16713569]; AURKA (BioGRID) [PMID 32989298]; BCAS2 (BioGRID) [PMID 35271311]; BMI1 (IntAct/BioGRID) [PMID 34316702]; BRCA1 (BioGRID) [PMID 26831064]; CASP8 (IntAct) [PMID 34591642]; CDC5L (BioGRID) [PMID 29395067, 35271311]; CELF1 (BioGRID) [PMID 29395067]; CEPT1 (IntAct/BioGRID) [PMID 28514442, 33961781]; CLK2 (BioGRID) [PMID 34133714]; CTCFL (BioGRID) [PMID 33961781]; CTNNBL1 (BioGRID) [PMID 35271311]; CUL7 (BioGRID) [PMID 31343991]; DDX23 (BioGRID) [PMID 34079125, 35271311]; DDX42 (BioGRID) [PMID 35271311]; DDX5 (BioGRID) [PMID 35271311]; DHX40 (BioGRID) [PMID 34079125].
RBM6 interacts with DHX8 (BioGRID) [PMID 34079125]; DISC1 (IntAct/BioGRID) [PMID 29961565]; DNTTIP2 (IntAct/BioGRID) [PMID 30021884]; DTX2 (BioGRID) [PMID 35198878]; EEF1G (IntAct/BioGRID) [PMID 25416956]; EFTUD2 (BioGRID) [PMID 35271311]; ELAVL1 (BioGRID) [PMID 29395067]; EMC2 (IntAct/BioGRID) [PMID 26496610]; EPHX4 (BioGRID) [PMID 33961781]; ERH (BioGRID) [PMID 35271311]; ESR1 (IntAct/BioGRID) [PMID 31527615]; ESR2 (BioGRID) [PMID 29509190]; FEM1A (BioGRID) [PMID 33961781]; FGL1 (IntAct/BioGRID) [PMID 26186194, 28514442, 33961781]; FHIP1B (IntAct) [PMID 34882091]; FOS (IntAct) [PMID 20195357]; FTSJ3 (BioGRID) [PMID 33961781]; FUBP3 (BioGRID) [PMID 29395067]; FUS (IntAct/BioGRID) [PMID 27460707, 35271311]; GAGE5 (BioGRID) [PMID 33961781]; GLDC (BioGRID) [PMID 34244482]; HNF4A (BIND) [PMID 14988562]; HNRNPA1 (IntAct/BioGRID) [PMID 26496610, 34079125]; HNRNPA3 (BioGRID) [PMID 35271311]; HNRNPH1 (BioGRID) [PMID 26760575].
RBM6 interacts with HNRNPL (BioGRID) [PMID 28611215]; KIAA0408 (BioGRID) [PMID 33961781]; KIF14 (BioGRID) [PMID 31586073]; KLF5 (IntAct/BioGRID) [PMID 35140242]; LATS1 (BioGRID) [PMID 35941108]; LMNA (IntAct/BioGRID) [PMID 29568061, 34079125]; LSM2 (BioGRID) [PMID 35271311]; MAPRE2 (IntAct/BioGRID) [PMID 30217970, 32296183]; MAPT (IntAct) [PMID 35063084]; MATR3 (IntAct/BioGRID) [PMID 26496610]; MFAP1 (BioGRID) [PMID 35271311]; MIRLET7D (BioGRID) [PMID 28431233]; MIRLET7G (BioGRID) [PMID 28431233]; MITF (IntAct/BioGRID) [PMID 28514442, 33961781]; MMGT1 (IntAct/BioGRID) [PMID 26496610]; MYC (BioGRID) [PMID 36424410]; MYCN (BioGRID) [PMID 35013218]; NAGK (IntAct/BioGRID) [PMID 28514442, 33961781]; NCBP1 (BioGRID) [PMID 35271311]; NUDCD1 (IntAct) [PMID 29021621]; NUP35 (BioGRID) [PMID 32344865]; NUP50 (BioGRID) [PMID 34079125]; NXF1 (BioGRID) [PMID 22658674, 29395067]; PAK5 (IntAct/BioGRID) [PMID 28514442]; PDS5A (BioGRID) [PMID 31010829].
RBM6 interacts with PLEC (IntAct/BioGRID) [PMID 30021884]; PLEKHA4 (BioGRID) [PMID 31091453]; PLOD3 (BioGRID) [PMID 33961781]; PLRG1 (BioGRID) [PMID 35271311]; PNN (BioGRID) [PMID 35271311]; PPP1CB (IntAct/BioGRID) [PMID 26496610]; PRPF19 (BioGRID) [PMID 29395067, 35271311]; PRPF8 (BioGRID) [PMID 35271311]; RB1 (IntAct) [PMID 34591642]; RBM14 (BioGRID) [PMID 35271311]; RBM39 (BioGRID) [PMID 28302793]; RIGI (BioGRID) [PMID 32513696]; RNF185 (BioGRID) [PMID 32738194]; SART1 (BioGRID) [PMID 35271311]; SF3B3 (IntAct/BioGRID) [PMID 21988832]; SHMT2 (BioGRID) [PMID 22658674]; SIRT6 (BioGRID) [PMID 34244565]; SIRT7 (BioGRID) [PMID 22586326]; SLX4 (BioGRID) [PMID 37071664]; SMG7 (BioGRID) [PMID 29395067]; SNRNP200 (BioGRID) [PMID 35271311]; SNRNP40 (BioGRID) [PMID 35271311, 37689310]; SNRPA (BioGRID) [PMID 35271311]; SNW1 (BioGRID) [PMID 35271311]; SNX27 (BioGRID) [PMID 34315543].
RBM6 interacts with SPCS1 (BioGRID) [PMID 33961781]; TAF7 (IntAct/BioGRID) [PMID 21988832]; TAS2R42 (BioGRID) [PMID 33961781]; TCERG1 (BioGRID) [PMID 35271311]; TENT4B (BioGRID) [PMID 26496610]; THOC1 (BioGRID) [PMID 35271311]; THRAP3 (BioGRID) [PMID 35271311]; TMEM45A (BioGRID) [PMID 33961781]; TNP2 (BioGRID) [PMID 33961781]; TOP1 (BioGRID) [PMID 35271311]; TRIM25 (BioGRID) [PMID 29117863]; TRIM67 (BioGRID) [PMID 36215168]; TXNIP (BioGRID) [PMID 29378950]; XRN2 (BioGRID) [PMID 29395067]; ZBTB44 (BioGRID) [PMID 33961781]; ZC3H18 (IntAct/BioGRID) [PMID 28514442, 33961781, 35271311]; ZRANB1 (BioGRID) [PMID 33853758, 35944360].